# positive regulation of cell fate specification (GO:0042660)

Organism: Caenorhabditis elegans
Source: WormEnrichr library GO Biological Process GeneRIF
Set type: genes linked to the term through PubMed papers that mention both

Genes (11):
let-23, med-2, sem-4, tbx-2, lin-1, eps-8, med-1, lin-39, elt-6, egl-17, lin-26
